HP_ABNORMAL_PULSE
Homo sapiens, MSigDB 2026.2.Hs, Human Phenotype Ontology

Abnormal pulse. An anomaly of the rhythmic throbbing of an artery that reflects the widening of the artery as blood flows through it and is caused by successive contractions of the heart. []

Exact source: HP:0032552

Members (11):
- RASA1 (RAS p21 protein activator 1)
- PTPN22 (protein tyrosine phosphatase non-receptor type 22)
- ENPP1 (ectonucleotide pyrophosphatase/phosphodiesterase 1)
- XYLT2 (xylosyltransferase 2)
- ABCC6 (ATP binding cassette subfamily C member 6)
- HLA-B (major histocompatibility complex, class I, B)
- IL12B (interleukin 12B)
- MLX (MAX dimerization protein MLX)
- HLA-DRB1 (major histocompatibility complex, class II, DR beta 1)
- P4HA2 (prolyl 4-hydroxylase subunit alpha 2)
- XYLT1 (xylosyltransferase 1)
